Relations of Homo sapiens ING2 in curated interaction databases, through Pathway Commons

ING2 interacts with ACTL6A (BioGRID) [PMID 16387653]; AHNAK (IntAct/BioGRID) [PMID 28514442]; APP (BioGRID) [PMID 21244100, 21832049]; AR (BioGRID) [PMID 33640491]; ARID4A (IntAct/BioGRID) [PMID 16387653, 28514442, 33961781]; ARID4B (IntAct/BioGRID) [PMID 16387653, 28514442, 33961781]; BAHCC1 (IntAct/BioGRID) [PMID 28514442, 33961781]; BRMS1 (IntAct/BioGRID) [PMID 28514442, 33961781]; BRMS1L (IntAct/BioGRID) [PMID 16387653, 28514442, 33961781]; CENPH (IntAct/BioGRID) [PMID 28514442, 33961781]; CIC (BioGRID) [PMID 29844126]; COPS2 (BioGRID) [PMID 17929852]; ELF1 (IntAct/BioGRID) [PMID 35140242]; ELF2 (IntAct/BioGRID) [PMID 35140242]; ELK3 (IntAct/BioGRID) [PMID 35140242]; EP300 (IntAct/BioGRID/HPRD) [PMID 16024799, 16782091]; FAM120B (BioGRID) [PMID 33961781]; FHL2 (BioGRID) [PMID 33961781]; FOXK1 (IntAct/BioGRID) [PMID 25609649, 33961781]; FOXK2 (IntAct/BioGRID) [PMID 25609649, 33961781]; GATAD1 (BioGRID) [PMID 26841866]; H3-3A (IntAct) [PMID 20953165]; H3-3B (IntAct) [PMID 20953165]; H3-4 (BioGRID) [PMID 20953165, 22595675]; H4C1 (BioGRID) [PMID 30804502].
ING2 interacts with H4C11 (BioGRID) [PMID 30804502]; H4C12 (BioGRID) [PMID 30804502]; H4C13 (BioGRID) [PMID 30804502]; H4C14 (BioGRID) [PMID 30804502]; H4C15 (BioGRID) [PMID 30804502]; H4C16 (BioGRID) [PMID 30804502]; H4C2 (BioGRID) [PMID 30804502]; H4C3 (BioGRID) [PMID 30804502]; H4C4 (BioGRID) [PMID 30804502]; H4C5 (BioGRID) [PMID 30804502]; H4C6 (BioGRID) [PMID 30804502]; H4C8 (BioGRID) [PMID 30804502]; H4C9 (BioGRID) [PMID 30804502]; HBP1 (BioGRID) [PMID 29911972]; HDAC1 (IntAct/BioGRID) [PMID 16387653, 16728974, 18193082, 23752268, 28514442, 33961781 and 1 more]; HDAC2 (IntAct/BioGRID) [PMID 16387653, 28514442, 33961781]; HNF1B (IntAct/BioGRID) [PMID 35140242]; KLF16 (IntAct/BioGRID) [PMID 35140242]; KLF3 (IntAct/BioGRID) [PMID 35140242]; KLF8 (IntAct/BioGRID) [PMID 35140242]; KLF9 (IntAct/BioGRID) [PMID 35140242]; MXD3 (IntAct/BioGRID) [PMID 28514442, 33961781]; NANOG (BioGRID) [PMID 26687479]; NR2C2 (BioGRID) [PMID 30463901]; PCM1 (IntAct/BioGRID) [PMID 28514442, 33961781].
ING2 interacts with PCNA (IntAct/BioGRID) [PMID 19730436]; PRMT5 (BioGRID) [PMID 22689669]; RBBP4 (BioGRID) [PMID 16387653, 33961781]; RBBP7 (IntAct/BioGRID) [PMID 16387653, 26186194, 28514442, 33961781]; RET (BioGRID) [PMID 28514442, 33961781]; SAP130 (IntAct/BioGRID) [PMID 16387653, 28514442, 33961781]; SAP30 (IntAct/BioGRID) [PMID 16387653, 26496610, 28514442, 33961781]; SAP30L (IntAct/BioGRID) [PMID 28514442, 33961781]; SIN3A (IntAct/BioGRID) [PMID 16387653, 16728974, 20676127, 28514442, 33961781]; SIN3B (IntAct/BioGRID) [PMID 28514442, 33961781]; SINHCAF (IntAct/BioGRID) [PMID 22865885, 28514442, 33961781]; SIRT1 (BioGRID) [PMID 18193082]; SKIL (BioGRID) [PMID 18334480]; SMAD1 (BIND/HPRD) [PMID 15761153]; SMAD2 (BioGRID) [PMID 18334480]; SMARCB1 (BioGRID) [PMID 16387653]; SMARCC1 (BioGRID) [PMID 16387653]; SMARCC2 (BioGRID) [PMID 16387653]; SMURF1 (BIND/IntAct/BioGRID/HPRD) [PMID 15761153, 20621832]; SMURF2 (BIND/HPRD) [PMID 15761153]; SOX6 (IntAct/BioGRID) [PMID 35140242]; SUDS3 (IntAct/BioGRID) [PMID 16387653, 28514442, 33961781]; SUMO1 (IntAct) [PMID 20676127]; TARS3 (IntAct/BioGRID) [PMID 28514442, 33961781]; TBXT (IntAct/BioGRID) [PMID 35140242].
ING2 interacts with TGIF2 (BioGRID) [PMID 33961781]; TGIF2LX (BioGRID) [PMID 33961781]; TNRC18 (BioGRID) [PMID 33961781]; TP53 (IntAct/BioGRID/HPRD) [PMID 16024799, 16782091]; UBC (IntAct) [PMID 20621832]; WDR5 (BioGRID) [PMID 22689669]; ZNF704 (IntAct/BioGRID) [PMID 28514442, 33961781].
ING2 is in a complex with ARID4A (IntAct/CORUM) [PMID 11238380, 14559996, 14681455, 16387653, 20142042, 24189169 and 1 more]; ARID4B (IntAct) [PMID 11238380, 14559996, 14681455, 20142042, 24189169, 33800128]; BRMS1 (IntAct/CORUM) [PMID 11238380, 14559996, 14681455, 16387653, 20142042, 24189169 and 1 more]; BRMS1L (IntAct/CORUM) [PMID 11238380, 14559996, 14681455, 16387653, 20142042, 24189169 and 1 more]; HDAC1 (IntAct/CORUM) [PMID 11238380, 14559996, 14681455, 16387653, 20142042, 24189169 and 1 more]; HDAC2 (IntAct/CORUM) [PMID 11238380, 14559996, 14681455, 16387653, 20142042, 24189169 and 1 more]; ING1 (IntAct) [PMID 11238380, 14559996, 14681455, 20142042, 24189169, 33800128]; OGT (IntAct) [PMID 11238380, 14559996, 14681455, 20142042, 24189169, 33800128]; RBBP4 (IntAct/CORUM) [PMID 11238380, 14559996, 14681455, 16387653, 20142042, 24189169 and 1 more]; RBBP7 (IntAct/CORUM) [PMID 11238380, 14559996, 14681455, 16387653, 20142042, 24189169 and 1 more]; SAP130 (IntAct/CORUM) [PMID 11238380, 14559996, 14681455, 16387653, 20142042, 24189169 and 1 more]; SAP30 (IntAct/CORUM) [PMID 11238380, 14559996, 14681455, 16387653, 20142042, 24189169 and 1 more]; SAP30L (IntAct) [PMID 11238380, 14559996, 14681455, 20142042, 24189169, 33800128]; SIN3A (IntAct/CORUM) [PMID 11238380, 14559996, 14681455, 16387653, 20142042, 24189169 and 1 more]; SIN3B (IntAct) [PMID 11238380, 14559996, 14681455, 20142042, 24189169, 33800128]; SINHCAF (IntAct) [PMID 11238380, 14559996, 14681455, 20142042, 24189169, 33800128]; SUDS3 (IntAct/CORUM) [PMID 11238380, 14559996, 14681455, 16387653, 20142042, 24189169 and 1 more]; TET1 (IntAct) [PMID 11238380, 14559996, 14681455, 20142042, 24189169, 33800128].